Organism: Homo sapiens
Source: Enrichr library GlyGen Glycosylated Proteins 2022
Set type: proteins carrying a glycan
Resource: https://www.glygen.org/

Genes (12):
- BTD (biotinidase)
- C3 (complement C3)
- CP (ceruloplasmin)
- EPHB3 (EPH receptor B3)
- FER1L6 (fer-1 like family member 6)
- HP (haptoglobin)
- KNG1 (kininogen 1)
- LGALS3BP (galectin 3 binding protein)
- ORM1 (orosomucoid 1)
- ORM2 (orosomucoid 2)
- SERPINA3 (serpin family A member 3)
- WFDC2 (WAP four-disulfide core domain 2)

Set: G95678HJ
